Central amygdalar nucleus, lateral part
Mus musculus (genes given as human orthologs), Harmonizome dataset Allen Brain Atlas Adult Mouse Brain Tissue Gene Expression Profiles

Set type: tissue
Association: gene-tissue associations by differential expression of gene across tissues
Measurement: gene expression by in situ hybridization

High expression (593):
SPG21, ZNF326, ZNF473, ZFP92, KLF14, KLK9, KLF8, WFS1, THBS3, DDX27, SLC35E1, TCAF1, GCM2, IRAK4, LTN1, CHCT1, KCNU1, WRNIP1, RGL1, ARAF, LTV1, CD68, MBTD1, STK26, RPS6KA2,
DIABLO, TRAF1, PHC1, RBSN, UBTF, SMO, SSBP2, TBC1D13, BBOF1, C11orf97, SMARCC1, MERTK, MPST, CDO1, PLPPR1, IKZF3, FAM110C, DKC1, CRNKL1, ELAPOR1, EIF2AK3, TMEM138, FZD10, CZIB, PRKACB,
SNRNP27, NPL, MBLAC2, PTPDC1, BST1, COL7A1, UPF3A, CALML4, CDK11A, ASCC2, OXLD1, OR2T8, NPAT, ABCG8, EPB42, EPHX2, PGBD1, ZNF667, ANKFN1, TRIM35, ANKRD29, PITX1, CD2BP2, TCEAL5, MAP2,
TMPRSS7, SLK, SERPINA6, NXPH3, PRR3, RDH5, PPP1R9A, PRRX1, ADD2, SLC22A14, BANF1, PRPH, CDC37, WDR72, SRA1, DRP2, USP22, CROCC, CAMK1G, SF3B5, MXD4, ACSS3, DOCK10, BNC1, FGF17,
VLDLR, ROR1, COX18, CD80, SFRP5, GABRA2, MEAF6, GEMIN4, TGM6, RUNX3, KIF23, DPY19L3, C11orf96, OVGP1, STRA8, DZIP1L, ARHGEF7, CSF3R, RTP4, PRKAA2, RETREG3, ANKZF1, PPP1R1B, ONECUT2, GGH,
OPN1SW, TEKT4, CFAP45, SLC5A3, TMED7, ANAPC16, TRUB1, OTOF, BMP2, GPR83, IFT38, VPS54, USP4, RRS1, FNDC3A, NAT14, RABGAP1L, GAS2L3, STK38, LYPD1, SMARCD3, CPS1, CEP70, HEPH, MMRN1,
KLHL20, PTP4A2, LIMD2, SFTPA1, F13A1, NCF2, DLX6, CFAP276, TAC3, TMEM221, F5, TMEM237, SENP2, RASEF, SCML4, SBF2, EFS, TBX19, JADE2, MLLT10, MSC, GUCA2A, NRAS, IP6K1, EXD1,
PIGA, CEP55, PARD6B, C8G, RBM44, RPL21, SPG11, NAGK, ZNF560, ZDHHC17, TECTA, PDYN, RPL31, AVEN, CCND1, VN1R4, ARMH1, PSD, DMC1, CCDC154, CATSPERB, ZDHHC7, FBXL20, CD28, ARHGAP19,
SOX8, FXYD1, TUT7, RNASET2, GAL3ST4, PIDD1, GRIA1, RDH10, ACAD10, TMEM263, ELK3, SULF1, SDR9C7, CFAP65, PARP2, MPHOSPH6, AK2, QSOX2, KSR1, RSPH4A, C6orf141, DRD2, SLC30A7, FBXO46, KCTD18,
SEH1L, SDCCAG8, SIGLEC10, SSMEM1, ANKLE2, RIOK3, FAAP20, RLF, ING4, H1-8, RPRD1A, MOB1B, PTPRU, GAL3ST1, SLCO2B1, XPO7, CUL2, SHPK, SLC25A26, SPINK8, TPM3, ITM2C, LCMT1, C3, ZNF613,
TMTC1, TMC3, MINDY4, IST1, ADORA2A, HEMK1, ODAD3, MAN2B1, KLHL11, H2BC7, LOC101928761, TEX10, PPP1R10, ACAA2, TLR1, SELPLG, ERBB3, DHX34, POR, HSBP1, NIFK, MORC1, NFYB, SPATA13, FOLR1,
GSE1, LAG3, ADCK1, MACROD2, RCE1, CPA3, TRIQK, CREB3, RHBDD1, TOMM70, ALKBH1, USP51, SOAT1, OR7C2, SCN5A, AMMECR1L, PRR23A, NPC2, POLR2K, LRRC27, MFGE8, BCLAF1, TMEM236, THAP11, RGL2,
CPNE5, ABCE1, NPEPL1, GRID1, SLC35F3, SLC36A3, PTBP3, ELP4, OAF, EFNA1, CCDC181, TUBE1, SPC24, SERPINB8, PLA2G4D, SSR3, RPS6KA5, ADRA2C, GATA3, CYP3A5, ZNF280B, HTR2B, SPTBN1, PRG2, ABL2,
MED30, GDF1, MEGF6, PRR29, CALR, ZNF474, WDR86, PJA2, P2RX7, INS, MYO15A, NOTCH1, LDHA, ACY3, GIT1, SNU13, CHL1, PENK, CLRN1, WFDC2, ZC3H7B, QTRT1, PRR15, TWF2, OXTR,
TACR2, MDP1, HDAC4, SPATA32, OR1L6, GPR171, PRSS16, PCOLCE2, H2AC25, PLSCR3, OSBPL11, MAP2K1, GDF6, IL10RB, ARID4A, NDEL1, SIKE1, RAPSN, FGA, GMIP, FMO5, PRXL2C, OR11H6, KICS2, PRPF38A,
GSTZ1, RNASE6, COMMD4, SLC16A6, SLC30A1, KRT18, CRTAM, EPB41L4B, NUB1, ORC1, TAS1R2, SLC35F4, CXCR6, GLMP, PAPSS2, PRPH2, MAGED1, IL13RA2, PPIC, POU5F1, ADGRB3, HSD17B4, CCND3, LRPAP1, TP53I11,
TPK1, ADGRA2, COL6A1, MNX1, LNX2, PARVB, SORCS1, NXN, MEX3A, ACADSB, PRLR, MZB1, CD163, HGF, KLF5, ADCY5, FKBP1A, PRRG2, PDE10A, CCDC187, CHCHD6, SH2D5, JUNB, ZMYND10, PSPH,
JPH4, TTR, MEMO1, AMIGO3, STAG2, PDZRN4, PLA2G5, MCAT, LRRC41, PTPN5, BORCS8, MRPL37, TMEM72, RNFT1, TP53BP2, FUBP1, TSNAX, BCR, LMO7, FEN1, HOXB3, CDKN2A, OR5J2, AGPS, PRP4K,
IRF4, FBXL6, RAI1, LIMD1, B3GNT4, DAZ2, KMT2C, PPP1R2, GRIPAP1, PKM, HTR1B, LPCAT3, CPB1, PBXIP1, ABCB10, TIGD3, RGS2, SNAI2, NCBP1, RGS9, KL, CAB39L, ABL1, VPS33A, MEI1,
KPTN, PAOX, NOCT, DLG4, ASXL3, ESCO2, CLIP4, ZSWIM7, UVRAG, IRX6, GPR150, TRAIP, FAM171A1, CCDC178, OR14J1, PNMT, MATK, AQP1, VMAC, DIO3, SLC2A10, ATG16L1, PARD3, RAD21, IL24,
FNDC4, WDR76, MNMIP1, XRN2, SOWAHA, ANKRA2, CFI, PLXNA2, CNOT2, BCAP29, PRKRIP1, PCNA, UBE2D2, NSG2, TNS3, RPH3AL, MAFF, PTPRC, TET1, NONO, PCDH19, CD200R1L, ORMDL2, SLC25A19, BCL3,
CCDC121, CFAP57, LSM1, ILF2, TXNDC9, PRKCZ, CNTNAP2, PBX2, FAM229B, EIF4EBP2, LRRC56, LUC7L3, DRD1, GAPDHS, KHNYN, TBC1D9, CHMP1B, SCUBE3, NKAP, ABHD17C, OCA2, DNAJB13, POLE4, RAB24, UHRF2,
RASGEF1A, CSNK1G1, RPS14, SLC15A1, MFNG, HNRNPDL, MSX1, JPH1, MCHR1, NXNL1, CACNA1E, FCGR1A, PDIA3, MED9, ZFP36L2, GAD2, BCORL1, ULBP1, DNAJC8, AKAP1, GJB4, RPL7, AFG3L2, COA5, MCM2,
CLDN19, EIF3E, ABHD15, SLC75A1, MORC4, L2HGDH, CRACR2A, RIC8B, CFAP53, RXFP2, LRP5, MAN1A1, GRPR, ACVR2A, CCR8, INSYN2A, AGRP, XPR1

Low expression (659):
PLA2G10, PIGN, VWDE, IGHMBP2, CD14, ZC4H2, FCRLA, B3GNT5, NOP9, HUS1, RBM48, UBQLNL, ADAD2, NCF4, CHRNA3, TSN, SCP2, TRIM68, SRPRB, ZBTB25, EIF2S2, LMOD2, DDX11, IL15RA, CDX4,
POLDIP2, NECTIN1, UGGT2, EMP3, IMPDH1, USP39, TRMT10A, SLAIN2, CASP9, CDKN2B, IFT43, MKRN3, TSLIG2, TEX47, PGGHG, POU2F3, SYT5, MYC, PLA2R1, BRF2, REG3G, AKR1C3, TMEM89, THAP1, KLF15,
UBASH3A, UAP1, CARMIL2, GRHL2, DMBX1, DECR1, D2HGDH, SGCA, CDK2AP2, PPP1R3F, NT5C1A, EPO, NLRP9, UBE2I, TMEM106A, MMP3, SOX15, TTLL12, KLK3, NUP42, B4GALNT2, MOB3B, LAMTOR3, UTF1, TIMM10,
CDC42EP5, MAB21L2, CCDC28B, INCENP, PPP1R14D, PCDHA12, GCH1, HAO1, ZNF267, OXA1L, ADCY8, LATS1, COX7B, SASS6, IBSP, CRLF2, SAMD10, ATXN7, UBXN2A, P2RY10, TOMM40L, DCUN1D4, NAPSA, NTM, MPZL2,
POLR3G, CRBN, RBM27, DTWD2, PCYOX1L, SALL4, PRR9, CNTN6, KCNIP1, HIVEP1, DPT, OR10V1, RAD17, PIK3CB, REG1A, OR10Q1, SPICE1, ATRX, PLEKHM3, NUBP2, RBBP5, PSMF1, POMT1, PHF5A, SCGB3A1,
GPC2, KLHL25, UBE2E2, HEPACAM2, TSTD2, TMEM169, ZC2HC1A, GGCT, ANKLE1, SFTPC, ACER1, FOLR2, FAM78B, FAM162B, FABP12, CLOCK, RASIP1, MYH13, PIK3AP1, SYT13, ATPAF2, TMF1, ZNF518B, PLSCR5, NOS2,
CCDC9B, GPR160, MCPH1, ELMOD2, TCF7L1, MEX3C, HOXA10, SPZ1, ZNF750, SFRP2, BCL6B, TBCB, MAPKAP1, MS4A7, TTF2, HOXB6, CARNMT1, THRSP, SLC7A6OS, SH3BGRL2, ZBTB7B, PSMG3, TRAF5, IFNLR1, LRP2BP,
CYP4F8, VCPKMT, CREG2, CYTH4, RNF144A, TMEM243, NME8, C1orf52, LOC101928991, LOX, SFN, LOC102723899, MORF4L1, PIR, CCL17, C11orf52, GRID2IP, NUDCD2, PATL2, ZNF622, RGMB, RIOK1, CD109, CCNE2, ACTL7B,
ERC1, OGFOD2, S100A5, TLCD3B, TTN, H1-3, POPDC2, TUBGCP4, SOWAHB, INTS4, DUSP3, SIAH1, TCF15, MCC, PLIN5, VWCE, ERMP1, MMP25, BICD1, RAD51B, PHOSPHO2, EMC6, NFATC1, PPP4C, BEND5,
CDC26, UNC13C, LAIR1, DGKE, CTIF, PLD5, VARS1, PAK4, EN2, TNNI3, PRPSAP2, STX6, HAS1, EPHB3, OLFM1, OR6K2, CRYGN, YTHDF2, PFDN4, INAVA, RAB38, TESPA1, ITGAX, MYF5, UFC1,
C1orf174, PPEF1, LOC100507656, BPIFA1, RGMA, GBA1, LIPI, RAD51AP1, MGA, IRAK3, TPD52L3, HHAT, MUL1, F13B, RPH3A, SHCBP1, AKAP10, PM20D2, RAB39B, SH2D1A, CBX3, HAT1, TMED9, ABT1, ELP1,
CA5A, RTN4IP1, SUFU, BICRA, PELI2, PDIK1L, TONSL, PARP10, SERPINB2, SLAMF1, SRP68, KIAA0040, GTPBP8, RBM38, PRRX2, ITGA7, EPS15, NALF1, ADAT2, RPRD1B, INVS, RAMAC, STYXL1, LOC390937, BCL2A1,
TEKTL1, ZNF8, FMO3, RINT1, PLEKHM2, SPRY4, RAB33A, DDX21, GLDN, KIF12, WDR25, FAM163A, DIP2B, SLURP1, WDHD1, ZCCHC17, STAMBPL1, CCDC71L, SEZ6L2, LGSN, TRMT11, KNOP1, PGLYRP2, MIER1, MROH6,
APOC2, SLC25A3, PSEN2, TNFSF4, ADGRF4, RBM4B, SMARCD2, TOPORS, SLC23A2, PPM1G, PSENEN, CHTF18, RGS19, G6PD, NUDT4, CABP4, SCAND1, EIF4A3, SOX6, PSMB10, PTPN20, ARMCX5, TDRD1, UTP3, PBDC1,
TRAPPC2, TMEM163, LNPEP, FYB1, WNT8B, LCTL, CHRNE, LY6G5C, NRN1, KDM2B, CES3, HTR5A, PCDHB2, TMEM127, CETN3, DDIT3, C6orf120, ITGAD, NKIRAS2, AIMP1, CLCN7, SUOX, LMNA, PRDM14, HCK,
PCCA, BOK, GALNT12, EIF3K, REPS1, GHDC, GALNT15, MTHFD1L, TLL2, CYB5D1, RPP30, RHEBL1, TPRA1, FGF23, ZNF276, KLC1, SEMA7A, PDCD2L, DNTTIP2, C2CD4C, MISO1, SLC20A2, CTF1, SNX6, EPYC,
RSPO1, ASF1B, TLCD4, CDKAL1, TEDC1, FUT7, SIRT1, TAB1, HK2, SIM1, CSDC2, MRGPRX1, RBM3, TMED10, INTS12, PCDHA6, TMEM184B, PALM2AKAP2, NOXRED1, ZBTB5, RAB13, PRSS57, GPT2, TUBB3, ARMCX3,
ELAVL2, FCGR2A, POU2AF2, HES3, DACT1, SNAP91, BET1, STMN3, UBL4A, SLC30A10, KCNS3, GPATCH11, TACC3, NR4A2, SLC26A3, NRG3, SLC38A4, OR52B4, ACTR10, CLRN3, PCDHGB1, FAM170B, ZFAND2A, GTF2B, CXCR2,
SNURF, TNFRSF21, LRRC20, PUS7L, USF3, SNX19, PLIN1, POM121L2, GTSE1, LPCAT1, VILL, ALG10, SLC47A1, MCM5, SNAP29, HPDL, GLRA4, LDLRAD3, PTF1A, DRAXIN, DUSP7, IRF7, ABCF2, S100A4, FTCD,
CASP14, SCRN2, TM9SF4, CHCHD1, BMPR1B, GNL2, CA8, JARID2, EVA1A, DLX5, ARRDC2, CDCA8, PLCB4, GABRA6, NAA30, SPATA9, KLHDC2, SCRT2, LZTFL1, FKBP6, AIFM1, SLC7A1, CHRNA4, LMX1A, GPR65,
GID4, CDH12, PEX13, MFSD6, CPSF2, LRRC47, RNF8, HERPUD2, ZNF263, PLD1, PTPN14, LRRC14B, LIPF, IKBIP, CCDC120, VWA5A, ANXA4, KDM4D, PRDM4, KRT81, PIP4P2, SERPINA12, UBE2V1, LETMD1, PCDHAC1,
COPE, TOM1L2, CD3D, TRIP6, RUSC1, KCNA2, VASH2, TMTC2, ZPR1, EMC8, CTSK, PIP4P1, LARP4, BEST1, NAA80, ADCYAP1, PRUNE2, ARHGEF10L, GNAZ, TMEM121, PMP22, EARS2, STK33, UROD, ZYX,
CAMK2G, SPAG1, KIF13A, FIG4, ADAMTSL4, TVP23A, SMC6, ATP2B3, ABHD17A, ENPP1, IRX4, DNAAF11, KRTCAP3, SARS1, SCNM1, PTX4, INPP5A, RADX, RAG2, SENP5, DNAJC5B, ECHDC1, PSMA6, GIMAP1-GIMAP5, GOLPH3,
DHRS7C, SSPN, TRMU, ADPRH, MIA2, GEMIN7, ACSM4, BORCS7, ASCC1, FYTTD1, FASTKD3, SUSD3, STX19, MXD3, PPA1, CHORDC1, NDUFA8, SIGIRR, KCNE4, NDUFA12, TRAPPC11, LEPROTL1, NDUFB4, FAM221B, TMEM52,
ACTL7A, WRAP73, RAC3, PSMD1, HECW1, SERF2, ATR, CCL3L3, KCNJ11, ADPRM, PLEKHD1, FAU, UPK2, DDX19A, ADAMTS17, SACK1C, NUS1, METTL15, MRPL48, FAM216A, UBA3, ACAD9, KCNJ8, EPGN, MAP3K9,
ARHGAP12, KLHL1, NDUFS1, ZNF519, INSL6, TMEM145, NDUFV1, CHD1L, SLC11A2, TIMP1, PROP1, FAM47A, KCNIP4, MSGN1, SNX11, PCDHB11, SAMD3, CCDC88A, PRDM9, BCDIN3D, C19orf81, TPGS1, SLC61A1, YRDC, ST18,
FBXO17, IL22RA1, AFAP1, SMPX, MIA3, RNF133, LRRC3C, TCHP, PHACTR4
